# galactose metabolic process

Organism: Homo sapiens
Source: Harmonizome dataset GO Biological Process Annotations 2025
Set type: biological process
Association: gene-biological process associations from curated gene annotations
Measurement: association by literature curation

The chemical reactions and pathways involving galactose, the aldohexose galacto-hexose. D-galactose is widely distributed in combined form in plants, animals and microorganisms as a constituent of oligo- and polysaccharides; it also occurs in galactolipids and as its glucoside in lactose and melibiose. (Gene Ontology, GO_0006012)

Genes (11):
GLB1L, SLC35A2, GALE, GLB1L3, GLB1L2, GALK2, CHST1, GALM, GALK1, GALT, GLB1

Link: http://amigo.geneontology.org/amigo/term/GO:0006012
